Transcription factor: KLF6 (KLF transcription factor 6)
Species: Homo sapiens
Database: ChEA3, GTEx co-expression library
Content: the 300 genes whose expression follows the factor's most closely across GTEx samples

Co-expressed genes (300):
ATXN3, MIDEAS, DUSP1, KLF4, DENND4C, JUN, PER1, ELF1, CTTNBP2NL, BTG1, SEC24B, ZFP36L1, MYC, LMNA, MKKS, TUSC2, SWAP70, LAMA3, MAP3K8, ABHD10, EGFR, NFKBIZ, ELP6, ZNF800, SP3,
AHR, ZFP36L2, SDE2, KAT6A, INO80D, LRIG3, DYNLL2, MED13L, SNHG33, NF2, NEDD9, KLF8, SNRK, BTRC, ATF7, BMP2, TANC1, OTUD6B-AS1, DCUN1D3, KLF11, TSPAN14, ITPRIP, ADRB2, KDM7A, DHX15,
CMC2, MPI, TMEM161B-DT, SCAF8, TMEM43, MAP3K6, PTPA, KMT2E, ROGDI, ARV1, SH3D19, GON4L, EFNB1, MLST8, ATPAF1, MAML2, CCDC106, SIK1, MAFF, SNRNP25, RHBDD3, ZNF428, PTPN12, CCNL1, SIAH1,
ATAD2B, KLF3, MCL1, ATP5IF1, LONRF1, DDX47, CDIP1, SPATA2, ADAM15, KBTBD6, DENND5B, ETS2, RELA, KHDC1, PML, NABP2, SPRY1, FIZ1, LRRC1, FAM169A, NAP1L4, FOXRED1, ZNF285, ABHD14A, LIG4,
ZNF415, SIRT3, SLC10A6, IQGAP1, PIN1, PARK7, COA5, APOO, PFDN6, THOP1, MRPL50, BCDIN3D-AS1, DENND6A, SNORD21, ERICH1, ATP7A, SNAP47, KLF9, CNOT2, NCK1, RABL6, ACVR2A, C3orf18, CD44, METRNL,
ABHD8, PPP1R3F, SLC2A11, ARNT, NFS1, SLC25A43, ATXN7, CSRNP1, SNTB2, ETV3, HDHD2, DNAJC30, MSI2, KDM5A, HECA, TBC1D13, CNOT12, SGTA, CLEC2B, NAT14, DZIP3, MRFAP1L1, EVA1C, TMEM9, RBM3,
NUDT16L1, RNFT2, OCIAD1, NDUFA5, PLXDC2, AMOTL2, JAG1, C19orf25, BTAF1, DNMBP, KLF2, SERTAD2, EVI5L, ATP5MJ, ANTKMT, AMIGO1, IER2, FRS3, TSPYL1, FCHO2, ZFP36, KLHL22, MRPL57, MBD2, RBMS1,
CHST10, NKIRAS1, VAPB, BEX3, NAA38, NUP42, BRD3OS, MPP2, UROS, UTRN, GET1, PICALM, MRPL28, FDX2, SNU13, NGRN, UBL5, THYN1, MSANTD4, ATXN10, RNF217, NIPBL, TCEAL2, PNMA8A, PTOV1,
ZNF582-DT, TCEAL5, FAM217B, SERPINB8, RPS6KL1, SRSF3, NDUFB8, UBE2M, BNIP2, CBX1, H3-3B, FN3K, GPNMB, GSPT2, SEC61A2, CENPV, RBPJ, MOCS2, IFT27, FOSL2, SERP2, SP1, ABCB9, DCTN1, NR4A2,
ZNF576, ATP6V1D, PTGES2, NDUFA3, WEE1, ZFTRAF1, ERI3, PARD6A, NTPCR, ATP6V0E2, CEBPZOS, TGIF1, GNG12, STAG1, THAP10, LYST, TCEA2, CAMTA1, L3MBTL2, MEGF8, MORN4, DPYSL4, ZSCAN16-AS1, MAP3K2, ATF3,
ATP1A1-AS1, CPT1C, MAP6, RBM4B, SNORA27, XRN1, KIF3A, OTULIN, RIPK1, GNAO1, ZNF667-AS1, HGSNAT, BEX2, MCM9, ZNF542P, GARRE1, YWHAE, ZNF791, PPP1R15B, CD93, LINC00882, MCMBP, SPHK2, ARHGAP29, DNAJC5,
LINC01963, FUNDC1, CLDN1, LAGE3, EID2B, TTBK1, C6orf136, LANCL2, NRSN2, REEP2, HDDC2, LYRM2, NOL4, POLR2I, ZNF548, RAB39B, EEF2K, SLC38A2, KLHDC10, TTC1, NFKBIA, PPP2R1A, IQCE, LGALS3, FAM216A
